Organism: Homo sapiens
Source: Harmonizome dataset GO Biological Process Annotations 2023
Set type: biological process
Association: gene-biological process associations from curated gene annotations
Measurement: association by literature curation

Genes (16):
- UGT2A2 (UDP glucuronosyltransferase family 2 member A2)
- UGT2B7 (UDP glucuronosyltransferase family 2 member B7)
- UGT2B28 (UDP glucuronosyltransferase family 2 member B28)
- UGT2B15 (UDP glucuronosyltransferase family 2 member B15)
- UGT2A3 (UDP glucuronosyltransferase family 2 member A3)
- UGT1A9 (UDP glucuronosyltransferase family 1 member A9)
- UGT1A4 (UDP glucuronosyltransferase family 1 member A4)
- UGT2A1 (UDP glucuronosyltransferase family 2 member A1 complex locus)
- UGT1A8 (UDP glucuronosyltransferase family 1 member A8)
- ABHD10 (abhydrolase domain containing 10, depalmitoylase)
- UGT1A10 (UDP glucuronosyltransferase family 1 member A10)
- UGT1A6 (UDP glucuronosyltransferase family 1 member A6)
- UGT2B17 (UDP glucuronosyltransferase family 2 member B17)
- UGT1A7 (UDP glucuronosyltransferase family 1 member A7)
- UGT2B10 (UDP glucuronosyltransferase family 2 member B10)
- UGT2B4 (UDP glucuronosyltransferase family 2 member B4)

Gene list: cellular glucuronidation
The modification of an organic chemical by the conjugation of glucuronic acid. The substances resulting from glucuronidation are known as glucuronosides (or glucuronides) and are often much more water-soluble than the non-glucuronic acid-containing precursor. (Gene Ontology, GO_0052695)
Link: http://amigo.geneontology.org/amigo/term/GO_0052695
